autosomal dominant limb-girdle muscular dystrophy
Rattus norvegicus, Rat Genome Database disease ontology annotations

A limb-girdle muscular dystrophy that has material basis in autosomal dominant inheritance.

Identifier: DOID:0110273
Parent terms: is a autosomal dominant disease; is a limb-girdle muscular dystrophy
Child terms with annotated genes: rippling muscle disease 2 (1); autosomal dominant Emery-Dreifuss muscular dystrophy 2 (3); myofibrillar myopathy 3 (2); autosomal dominant limb-girdle muscular dystrophy type 2 (1); autosomal dominant limb-girdle muscular dystrophy type 1 (1); autosomal dominant limb-girdle muscular dystrophy type 3 (1); Autosomal Dominant Limb-Girdle Muscular Dystrophy Type 4 (1)
Evidence codes: ISO sequence orthology

Genes annotated directly (1):
- Dnajb6 (DnaJ heat shock protein family (Hsp40) member B6): ISO from ClinVar PMID:25741868

Further genes annotated to more specific terms (9):
Lmna Fars2 Myot Cav3 Tmem43 Tnpo3 Syne2 Capn3 Hnrnpdl
